Relations of Homo sapiens SLC2A5 in MSigDB transcription factor motif sets, through Pathway Commons

SLC2A5 has its expression controlled by IRF1.